Organism: Homo sapiens
Source: KEA3, ARCHS4.coexp library
Content: genes co-expressed with the kinase across public RNA-seq samples

Co-expressed genes (300):
STMN3, FAM219A, TNK2, KCNC3, CTSZ, ZYX, PLEKHO2, ZNF316, AP2A1, CENPB, PANX2, TCIRG1, SRC, TMEM151B, PRKACA, PPFIA3, MMP14, CAPG, REXO1, CAPNS1, SCAMP5, RAB35, CBARP, ADGRB2, CD81,
MAPK8IP2, TAOK2, SNPH, TM4SF19, NUCB1, RAB5C, LMTK3, DNAJC5, ABCD1, OGFR, DIRAS1, TBC1D10B, TNRC18, GM2A, PRKCSH, ARHGEF11, AP3D1, MAPK8IP1, ITPK1, GAS7, SELENON, MLLT1, TTYH3, DNAJB2, MINK1,
CA11, CD276, FBXO41, ZDHHC8, CNTNAP1, ARHGEF2, CLSTN3, KIF1A, BTBD2, PI4K2A, ARFGAP1, SEMA6B, FAM131B, KIF5A, PITPNM1, NRGN, ASPNAT, ADGRB1, PRR12, CACNG7, INTS1, CTSD, MGRN1, KCNJ4, CLIP2,
PKN1, FAM163B, CAMKK1, CARM1, TPPP, NGEF, STX1B, SLC17A7, NCDN, IQSEC2, PIK3R2, EPN1, CLCN7, TBC1D9B, BAG6, PLXNA1, TIMP2, YWHAG, PKM, LRRC4B, SLC15A3, CTSB, MYO9B, GRINA, MAPK8IP3,
PI4KA, ATP6V0C, STRN4, PLXND1, KIAA0930, NYAP1, TMEM132A, LLGL1, PLEKHM2, ARF3, PTPA, ATP13A2, BAX, HPCAL1, ATN1, IFI30, ANKRD52, PLD3, TGFB1, TNS3, YKT6, RAB3A, KLF16, PALM, CAMTA2,
LYNX1, CTXN1, ZMIZ2, NCS1, LMTK1, NELFB, NDST1, PRKAR1B, NLGN2, FBXL16, FBXL19, LGI3, IRAK1, RPH3A, GNB2, GPC1, PHYHIP, UNC5A, ITGB2, GRIN1, KLC2, ELFN2, SIRPA, MAP3K11, SLAMF8,
SEPTIN9, ACAP3, LAMP1, SLC25A22, DNM1, PPP6R1, CEP170B, NRXN2, INPPL1, TMEM184B, MAN2B1, FAM20C, MAP7D1, CDC42BPB, USF2, PDZD4, SGSM2, ZNF385A, SREBF2, KCNAB2, FLNA, GRN, SCAMP4, MAP3K10, GNAI2,
SH3BP5L, SLC25A23, ADGRL1, DCTN1, CD68, SLC6A17, EVI5L, GDI1, PPP1R9B, APP, TFE3, SLC16A3, LASP1, FSCN1, BRSK1, PNMA8B, PSAP, ABR, AP1S1, PIP5K1C, MTSS2, ATP1A3, PPP1R18, PTPN23, EMILIN2,
NEURL4, ARAP1, U2AF2, NACC1, SNCB, KNDC1, PPARD, LRP3, CHPF2, SKI, BRSK2, CAMK2A, NACC2, SBNO2, RAPGEF1, MAPK11, GNB1, SLC37A2, MGAT5B, TNPO2, DGKZ, MMP9, HOMER3, PSD, CSNK1G2,
SYNGAP1, B3GAT1, CPLX2, ERF, BCAR1, LINGO1, RIMS3, DVL1, ZNF358, PLXNB2, SV2A, HCN2, KCNJ9, NSMF, TLE5, CTIF, PLBD2, AGAP3, SBF1, CPLX1, CLIP3, RUNDC3A, CLSTN1, MARK4, DLG4,
MAP2K2, SEMA7A, CHMP4B, DDN, EXTL3, RUSC2, MAP1A, SLC8A2, INF2, PRRC2A, SYNGR1, PACSIN1, LIPA, GIT1, DAGLA, PKD1, CEND1, FAIM2, KCTD17, MEGF8, KCNQ2, NCOR2, CALM3, CLPTM1, ZNF865,
MAP1S, KIF3C, SH3GL1, SYN1, ACP5, JPH4, ARL8A, DOT1L, PHC2, ADAM11, PPP2R2C, PNPLA6, NIBAN2, IQSEC3, GNA12, ZC3H7B, SDF4, SYMPK, GSK3A, PPP1R12C, VAC14, SCAF1, NCKAP5L, IGSF8, ATXN7L3

Kinase: LIMK1 (LIM domain kinase 1)
